RPGR (Homo sapiens): relations recorded in curated interaction databases

RPGR interacts with APEX1 (BioGRID) [PMID 28986522]; ARL16 (BioGRID) [PMID 35844135]; ATP1A4 (IntAct/BioGRID) [PMID 28514442, 33961781]; BIRC6 (IntAct/BioGRID) [PMID 26638075]; CDC25C (BioGRID) [PMID 33961781]; CEP290 (IntAct) [PMID 26936822]; COPS6 (IntAct/BioGRID) [PMID 21145461]; DCTN1 (IntAct/HPRD) [PMID 16043481, 32814053]; DCTN2 (HPRD) [PMID 16043481]; DNAJA1 (IntAct/BioGRID) [PMID 26638075]; DNAJC7 (IntAct/BioGRID) [PMID 26638075]; DNM2 (IntAct/BioGRID) [PMID 26638075]; FKBP4 (IntAct/BioGRID) [PMID 26638075]; HOMEZ (IntAct/BioGRID) [PMID 26871637]; HYCC1 (IntAct/BioGRID) [PMID 28514442, 33961781]; IDE (IntAct/BioGRID) [PMID 28514442, 33961781]; IFT88 (HPRD) [PMID 16043481]; INPP5E (IntAct/BioGRID) [PMID 27173435]; IQCB1 (BioGRID) [PMID 15723066]; KIF3A (HPRD) [PMID 16043481]; KIFAP3 (HPRD) [PMID 16043481]; KRAS (BioGRID) [PMID 34079125]; LAMTOR1 (BioGRID) [PMID 34079125]; LRWD1 (IntAct/BioGRID) [PMID 28514442, 33961781]; MTMR1 (IntAct/BioGRID) [PMID 28514442, 33961781].
RPGR interacts with NEK4 (IntAct/BioGRID) [PMID 27173435]; NPHP1 (IntAct/BioGRID) [PMID 20664800, 28514442, 33961781]; NPHP4 (IntAct/BioGRID) [PMID 20664800, 26638075, 27173435, 28514442, 33961781]; NPM1 (HPRD) [PMID 15772089]; NR2F2 (IntAct/BioGRID) [PMID 28514442, 33961781]; NUDC (IntAct/BioGRID) [PMID 26638075]; NUDCD2 (IntAct/BioGRID) [PMID 26638075]; NUDCD3 (IntAct/BioGRID) [PMID 26638075]; NUP210P1 (BioGRID) [PMID 33961781]; ORC2 (IntAct/BioGRID) [PMID 28514442, 33961781]; ORC3 (IntAct/BioGRID) [PMID 28514442, 33961781]; PDE6D (IntAct/BioGRID/HPRD) [PMID 9990021, 23559067, 27173435, 28514442, 30257685, 33961781]; PDLIM7 (IntAct/BioGRID) [PMID 28514442, 33961781]; RHOA (IntAct/BioGRID) [PMID 26638075]; RPGRIP1 (IntAct/BioGRID/HPRD) [PMID 10958647, 10958648, 25416956, 25910212, 26638075, 27173435 and 1 more]; RPGRIP1L (IntAct/BioGRID) [PMID 26638075, 27173435, 28514442, 33961781]; SLC25A10 (HPRD) [PMID 16043481]; SMC1A (BioGRID/HPRD) [PMID 16043481]; SMC3 (BioGRID/HPRD) [PMID 16043481]; SPATA7 (IntAct) [PMID 29899041]; SPSB3 (IntAct/BioGRID) [PMID 28514442, 33961781]; SUGT1 (IntAct) [PMID 25036637]; TTF2 (IntAct/BioGRID) [PMID 26638075]; TUBA1A (IntAct/BioGRID) [PMID 26638075]; TUBA1C (IntAct/BioGRID) [PMID 26638075].
RPGR interacts with TUBB (IntAct/BioGRID) [PMID 26638075]; TUBB1 (IntAct/BioGRID) [PMID 28514442, 33961781]; TUBB2B (IntAct/BioGRID) [PMID 26638075]; TUBB4A (IntAct/BioGRID) [PMID 26638075]; TUBB4B (IntAct/BioGRID) [PMID 26638075]; TUBG1 (HPRD) [PMID 16043481]; UNC45A (IntAct/BioGRID) [PMID 26638075]; YWHAE (HPRD) [PMID 16043481].
RPGR is in a complex with INPP5E (CORUM) [PMID 27554114]; PDE6D (CORUM) [PMID 27554114].